Kinase: JNK2/MAPK9
Species: Homo sapiens
Database: PTMsigDB
Category: kinase substrate sites curated by PhosphoSitePlus

Substrates and sites (33):
- APLP2 (amyloid beta precursor like protein 2): T736
- YAP1 (Yes1 associated transcriptional regulator): T154; T119; S317; S138; T362
- MAPT (microtubule associated protein tau): T231; S202; T217; T181; T212
- APP (amyloid beta precursor protein): T668
- JDP2 (Jun dimerization protein 2): T148
- MARCKS (myristoylated alanine rich protein kinase C substrate): S46
- BID (BH3 interacting domain death agonist): T59
- TP53 (tumor protein p53): S46; S20
- PDX1 (pancreatic and duodenal homeobox 1): S66; S61
- BAZ1B (bromodomain adjacent to zinc finger domain 1B): S158
- CDK4 (cyclin dependent kinase 4): T172
- LIMD1 (LIM domain containing 1): S277; S272; S421; S424
- RXRA (retinoid X receptor alpha): S260
- ATF2 (activating transcription factor 2): T69; T71; S90
- GORASP1 (golgi reassembly stacking protein 1): S274
- TOB1 (transducer of ERBB2, 1): S154; S152; S164
- RRN3 (RNA polymerase I transcription factor RRN3): T200
- CDKN1A (cyclin dependent kinase inhibitor 1A): S98; S130; T57
- MAPKAPK5 (MAPK activated protein kinase 5): T182
- DCX (doublecortin): T321; S334; T331
- MAPK8IP1 (mitogen-activated protein kinase 8 interacting protein 1): T103
- MYC (MYC proto-oncogene, bHLH transcription factor): S71; S62
- SREBF1 (sterol regulatory element binding transcription factor 1): S117
- NFATC3 (nuclear factor of activated T cells 3): S163; S165
- CDC25C (cell division cycle 25C): S168
- BCL2L1 (BCL2 like 1): T115; S62; T47
- SLC6A4 (solute carrier family 6 member 4): T616
- TAB1 (TGF-beta activated kinase 1 (MAP3K7) binding protein 1): S438
- JUN (Jun proto-oncogene, AP-1 transcription factor subunit): S73; S63
- NFATC4 (nuclear factor of activated T cells 4): S217; S213
- FOXO4 (forkhead box O4): T451; T455
- PIN1 (peptidylprolyl cis/trans isomerase, NIMA-interacting 1): S115
- PSEN1 (presenilin 1): S319; T320
